GO term: negative regulation of smooth muscle cell apoptotic process
Species: Canis lupus familiaris
Database: Gene Ontology annotations
Description: Any process that stops, prevents, or reduces the frequency, rate, or extent of smooth muscle cell apoptotic process.
Identifier: GO:0034392
Synonyms: down regulation of smooth muscle cell apoptosis; down-regulation of smooth muscle cell apoptosis; downregulation of smooth muscle cell apoptosis; negative regulation of SMC apoptosis
Parent terms: is a negative regulation of muscle cell apoptotic process; is a regulation of smooth muscle cell apoptotic process
Regulates: negatively regulates smooth muscle cell apoptotic process
Child terms with annotated genes: negative regulation of vascular associated smooth muscle cell apoptotic process (1)
Aspect: biological process
Evidence codes: IBA biological aspect of ancestor; IEA electronic annotation; ISS sequence or structural similarity

Genes annotated directly (2):
- DIPK2A (divergent protein kinase domain 2A): involved in, IBA; IEA
- IGF1 (insulin like growth factor 1): involved in, ISS

Genes annotated directly: involved in, IEA (4):
LYPD3 APOH LRP6 STUB1

Further genes annotated to more specific terms (1):
DNMT1
